negative regulation of cilium assembly
Bos taurus, Gene Ontology annotations

Any process that stops, prevents or reduces the frequency, rate or extent of cilium assembly.

Identifier: GO:1902018
Synonyms: down regulation of ciliogenesis; down regulation of cilium assembly; down-regulation of ciliogenesis; down-regulation of cilium assembly; downregulation of ciliogenesis; downregulation of cilium assembly
Parent terms: is a negative regulation of plasma membrane bounded cell projection assembly; is a regulation of cilium assembly; is a negative regulation of organelle assembly
Regulates: negatively regulates cilium assembly
Aspect: biological process
Evidence codes: IBA biological aspect of ancestor; IEA electronic annotation; ISS sequence or structural similarity

Genes annotated directly (7):
- GDI2 (GDP dissociation inhibitor 2): involved in, ISS; IEA
- AKT1 (AKT serine/threonine kinase 1): involved in, IEA; ISS
- ODF2L (outer dense fiber of sperm tails 2 like): involved in, IEA; ISS; IBA
- CDK10 (cyclin dependent kinase 10): involved in, IEA; ISS
- LIMK2 (LIM domain kinase 2): involved in, IEA; ISS
- LPAR1 (lysophosphatidic acid receptor 1): involved in, ISS
- WDR44 (WD repeat domain 44): involved in, ISS; IEA

Genes annotated directly: involved in, IEA (8):
- CCP110 (centriolar coiled-coil protein 110)
- MARCHF7 (membrane associated ring-CH-type finger 7)
- TESK1 (testis associated actin remodelling kinase 1)
- LIMA1 (LIM domain and actin binding 1)
- YAP1 (Yes1 associated transcriptional regulator)
- TRIM32 (tripartite motif containing 32)
- LUZP1 (leucine zipper protein 1)
- MPHOSPH9 (M-phase phosphoprotein 9)
